Organism: Homo sapiens
Source: Human Phenotype Ontology gene annotations

Genes with this phenotype in their diseases (4):
- HLA-B (major histocompatibility complex, class I, B): Giant cell arteritis (ORPHA:397, frequent)
- HLA-DRB1 (major histocompatibility complex, class II, DR beta 1): Giant cell arteritis (ORPHA:397, frequent)
- P4HA2 (prolyl 4-hydroxylase subunit alpha 2): Giant cell arteritis (ORPHA:397, frequent)
- PTPN22 (protein tyrosine phosphatase non-receptor type 22): Giant cell arteritis (ORPHA:397, frequent)

Phenotype: Elevated circulating calprotectin concentration
The concentration of calprotectin in the blood circulation is above the upper limit of normal.
Identifier: HP:6000502
Parent terms: is a Abnormal circulating protein concentration
